Organism: Homo sapiens
Source: GenCC gene-disease validity submissions

Genes (1):
- UROC1 (urocanate hydratase 1): limited (autosomal recessive, ClinGen) PMID:19304569 PMID:27391121; limited (autosomal recessive, Labcorp Genetics (formerly Invitae)) PMID:251416 PMID:282820; supportive (autosomal recessive, Orphanet) PMID:19304569; moderate (autosomal recessive, PanelApp Australia) PMID:19304569 PMID:30619714

Shown not to apply (1):
- UROC1 : disputed evidence (autosomal recessive, G2P) PMID:19304569 PMID:27391121

Disease: urocanic aciduria
Identifier: MONDO:0010167
